Organism: Homo sapiens
Source: ChEA3 tissue library, all tissues
Content: genes co-expressed with the factor in samples of this tissue

Co-expressed genes (300):
TOX3, NTM, NCAM1, SCN3A, POU3F2, BASP1, ELAVL2, TNRC6B, CSRNP3, TH, RP11-722G7.1, PGM2L1, CELF4, NCALD, ABI2, CAMTA1, LMO4, MAP2, CPEB3, EN1, DOK6, GAP43, STMN2, PKIA, ZNF385D,
COPG2, XKR4, CTNND2, CASD1, NEXMIF, RAB3C, ATP9A, LRRC7, CCT6B, GRM5, CHL1, UBE2QL1, CAMK2N1, NSG2, PCDH8, ANK3, RUFY3, FRMD4A, ZC2HC1A, ERC2, MAP6, CUX2, VANGL2, RP3-403A15.5, TNKS,
SBK1, KLHL1, NREP, RP11-382A20.3, DCLK1, AJAP1, LSAMP, KIAA1549, DPYSL3, RUNX1T1, ELAVL4, KCNN3, NR4A2, XPR1, SESTD1, DOCK7, ZNF428, KIF1B, KIDINS220, GPM6A, FGF13, ZFHX4, AUTS2, TUBB2B, CHRNA4,
FZD3, STMN1, BAZ2B, STOX2, TREH, BTBD9, RTN4, SGIP1, RBFOX2, PBX3, TMEM178B, EBF3, RPSAP51, LCORL, ULK2, CTNNA2, ADGRL3, SLITRK5, ZNF547, SLC4A1APP1, SCN3B, PTPRD, TMEM132B, TMEFF1, GRIA3,
CCNI, KAT7, KIF3A, NALF1, FOXA2, KALRN, AKAP6, ZBTB20, KCNJ6, CCDC112, GTF2IP1, CACNG7, ZNF462, TUBA1A, GABRB3, MAP1B, NKAIN1, RPL13P4, PLXNA4, TNIK, FAT3, TRIM2, MAPT, AFDN, ASXL3,
EN2, SENP7, DCX, SEPTIN3, KATNBL1, TUB, TACR3, PCNPP1, ELAVL3, PGAP1, PCDH17, NTRK3, KPNA5, NRXN1, PPP2R2B, CDH4, PAK3, NETO2, LANCL3, DDC, RP11-10G12.2, GRIN2B, AC090958.1, AGAP1, SMIM10L2B,
RIMKLA, SOBP, DYNC1LI2, FUT9, ARL10, ZNF345, MSANTD3-TMEFF1, ZNF423, GRID1, LMO3, OPHN1, ZNF704, RASAL2, CDK5R1, SRRM4, RP11-39E3.5, SATB2, RS1, PAK5, PPFIA2, CLASP2, FAXC, NEMF, PEG10, RTN1,
CSMD2, BEX3, SRGAP3, REEP1, NOVA1, CRMP1, ACAP2, INPP5F, ORC4, ZYG11B, KIF21A, KIF5C, MYT1L, TTC3, NBEA, CDON, NSG1, RNF146, CADM1, STMN4, NEDD4L, CXXC4, PCDHA4, MAGI1, PGBD4,
CDKL5, IRGQ, TENM4, SLC4A8, DISP2, ATCAY, PPP1R9A, RAB9B, TTLL7, MGAT4C, CDH8, ZNF445, TAFA1, BEX5, GNG3, GDAP1L1, TMEM108, CELF5, MARK1, DPYSL5, DRAXIN, ZMIZ1, ANKRD12, SCN2A, TMEM35A,
KIAA0408, CBLN2, DPYSL2, ODF2L, ICA1L, ZNF347, MAPKAPK5, NEO1, ZNF807P, ENPP7P10, ENO1P2, MN1, CTD-2062A1.2, CHRNB3, RPAP2, TNRC6C, CXADR, SBF2, MARCKSL1, MTMR9, MYEF2, CEP170, TPSG1, FNBP1L, ENPP7P7,
CCDC88A, C4orf36, NUS1, C14orf132, CHRNA7, CNTN1, RP11-576N17.3, MEX3A, DPP6, CASK, SRCIN1, FRRS1L, TMSB10, PLEKHA5, PYGO1, GPR137C, FBXO11, ST8SIA2, MAGI2, TCAF1, PRKAR2B, POU4F1, ANK2, CCDC184, DCHS2,
RGMA, GPC2, INTU, FAM13C, ANKRD36, GRIN3A, LHFPL4, ZNF793, HSP90AA1, ENC1, LRRN1, MID1, SHISA9, COX7A2, KLF7, ATP8A2, TAOK1, CACNA1E, NRXN3, DDX6, ADGRL2, ERC1, MAP3K13, RUNDC3B, SAMD14

Transcription factor: PBX1 (PBX homeobox 1)
